microRNA set: production of molecular mediator involved in inflammatory response (GO:0002532)
Species: Mus musculus
Database: miEAA, GO Annotations indirect mature

microRNAs (13):
- mmu-miR-5123
- mmu-miR-290a-5p
- mmu-miR-5125
- mmu-miR-292a-5p
- mmu-miR-3110-5p
- mmu-miR-150-5p
- mmu-miR-17-5p
- mmu-miR-124-3p
- mmu-miR-762
- mmu-miR-301b-3p
- mmu-miR-484
- mmu-miR-5127
- mmu-miR-3083-5p
